# ahoy dawn

Organism: Homo sapiens
Source: Enrichr library Enrichr Users Contributed Lists 2020
Set type: gene lists contributed by users
Resource: https://maayanlab.cloud/Enrichr

Genes (218):
ALDH1A2 ATMIN NETO1 ABCF2 MTRF1L PABPC3 MRPL27 ATP6V1E1 DENND5A TMEM207 UBE2Q2 AVIL KALRN PAK4 COPG2 COG5 SLC20A2 NAT9 ERBB2 PRPF40B DIS3L2 TBCB PYHIN1 TLE2 CD2AP
SNX21 DBF4 HEBP1 LRP12 INPP5E EDC4 MUS81 MYH3 EEFSEC MRPL48 PMS1 DDX18 DNAH5 ZNF696 ATG2B KLC3 LRRC9 HK1 DRG2 ZDHHC1 MAPK1 YTHDC2 DESI1 RYR3 SUMF1
MAPK6 HSP90AA1 KCTD9 DHPS ASAP2 KCNQ5 ATG12 PPM1M ISG20L2 CACNA1C GPD1 SLC2A3 TBL2 CISD2 UBE2NL EBPL BLVRA CLVS1 ITLN2 AGTRAP ITLN1 PSME1 ANO2 RGS11 DOK5
ARSA METTL17 IGFBP3 ATE1 CCDC107 MFAP1 CDH22 HSP90AA4P MNDA PABPC1 MEGF6 TBCA PTPRG TNKS2 CD3G SPIRE2 GRIP1 ABL1 MTHFD1L CAPRIN1 RANGAP1 BID SPOCK3 PPP6R3 DGKI
FRG1 GALNTL6 MMAA ANKRD13A TOR1AIP1 SLC26A11 COL9A1 OR52A5 ARL13B PACS2 CFI NOD2 ASIC3 DLC1 SOX8 ATP11A MSH6 DCP1B YIPF1 ARFGEF1 SERPINE1 SLC25A3 MYOM1 EXOC2 LTBP3
SMOC2 DLG3 LHFPL2 CDH1 RCSD1 SLC2A14 KIF1B SLC25A16 AP4E1 VPS9D1 TIAM2 ANAPC1 ETFA INPP5B CD55 CATSPERD TAF12 POLR2E ZNF277 LRIG1 PPP6R2 MAT1A CDRT4 SCYL3 ITPR3
APH1B COPA ACTC1 AP1G2 EPHA8 HRK CASZ1 ZC3H3 ABCB5 DOCK8 UBE2N DLL4 SCMH1 APMAP ATAD2B GFPT1 TTF2 PPP1R12C COL4A2 KRT18 SLC12A4 CEP350 TMEM108 DAP ABCF2-H2BK1
ADARB1 CWF19L2 MMP25 COQ3 FKBP10 CDH2 FGF4 ISY1 AP3D1 ITIH2 FSTL5 CD99L2 ARHGAP24 ISY1-RAB43 CDC6 TSPAN15 IQCB1 SURF6 PRSS12 ADCYAP1R1 C1QBP FMNL2 SACK1D ACVRL1 CGNL1
AP3B2 CDCA8 ATM PPP3CA EOGT SLC4A5 FAM20B ZNRF2 CHP1 CBFA2T2 CDKAL1 FANK1 EHHADH LMNB1 ARL14EP HEATR5A CTNNA1 BBS9
